Organism: Homo sapiens
Source: Alliance of Genome Resources disease annotations
Evidence codes: IAGP association of genotype and phenotype

Associated genes (1):
- NDC1 (NDC1 transmembrane nucleoporin): implicated, IAGP

Disease: neurodevelopmental disorder with achalasia, polyneuropathy, and alacrima
A syndrome characterized by mild developmental delay/impaired intellectual development, variable achalasia, and peripheral motor polyneuropathy without endocrine abnormalities  that has material basis in homozygous mutation in the NDC1 gene (610115) on chromosome 1p32.
Identifier: DOID:0070807
Synonyms: NEDAPA
Parent terms: is a autosomal recessive disease; is a polyneuropathy; is a syndrome; is a Alacrima; is a Neurodevelopmental Disorders; is a achalasia
